Organism: Homo sapiens
Source: ChEA3 tissue library, liver
Content: genes co-expressed with the factor in samples of this tissue

Co-expressed genes (300):
ST14, KLK12, SPNS2, TMPRSS13, MUCL3, C6orf15, CELA3A, LRRC15, PADI6, ZBED10P, MT4, SCGB1D1, SPRR1A, MUC20, KRTAP4-3, IGFL1, ATP2C2, CABP7, ZP3, LARGE2, TNNT2, PRSS22, ANXA11, LFNG, CTD-2105E13.6,
SLC12A7, SLC28A3, KRTAP9-8, PAX7, MGAT5, UBE2H, KRTAP9-3, KLK5, ESYT3, NGB, KLK14, CTC-518B2.8, ITGA6, TMPRSS11E, LAMB3, SCN5A, KLK9, SLC60A1, SPRR4, WNT9A, PRSS29P, DUSP4, TTC29, SECTM1, HES5,
WFS1, IL2RA, PGLYRP3, LTB, SFTPA2, CRHR1, B3GNT3, AC069513.1, RASAL1, ZP1, JAG2, MACC1, ARHGEF4, LRRC61, DMPK, MUC4, QSOX1, SFN, MUC20P1, TPRN, TFAMP1, PLAU, MAPK13, DRC10, NECTIN1,
ZBBX, FGFBP1, NHSL3, CHST3, NRARP, EEIG1, HLA-B, S100A2, CSF1, TCF3, RNF39, RAB11FIP1, KRTAP9-9, CIMIP1, ATP6V1C2, PRSS2, RP11-1023L17.2, RPTN, SPTSSB, CYSRT1, TGFB3, SLURP1, BCL2L1, IFNL2, AC006262.11,
GRB7, BCL9L, RNF225, ANKRD2, AGRN, ADGRG1, HLA-A, FTH1, USP54, TTC9, TRPV3, KRTAP9-4, DMBX1, CD2AP, IFNL3, LHFPL7, LRRN1, RP11-465B22.3, DEFB103A, B4GALT1, OR10H1, RAB19, DUSP7, SAPCD2, GPR87,
KRTAP1-5, LCE6A, ANKRD65, ARB2BP, CRCT1, AC103563.7, WNT10A, BMP8A, REPIN1, LRWD1, IL23A, SLC30A2, DEFB103B, SPRR2A, PLXNA1, MAL, KRTAP9-2, WDR38, ADAM21P1, VDR, RP11-706C16.13, BMP8B, RP11-1223D19.6, CCND1, PTPN20CP,
TNFRSF18, ADCK2, SGPL1, ATP13A2, TUBB8P11, BMP3, JUP, GULP1, ADAM15, FSTL3, BARX2, PLEKHG3, MARK2, KCNA10, PCDH1, VGLL1, CROCCP5, SLC45A4, SPRR1B, ADAM11, TSPAN14, WNT7B, EPHX3, DOK7, OR4C6,
KLK10, PLEKHA7, IL12A, CLSTN1, ITGB8, RP11-157L3.10, FAM89B, ELFN2, PACSIN1, RP11-726G23.11, MECOM, PLEKHM1, C7orf57, PALD1, TTLL10, ADA, CCSER2, LCE1A, FGD6, CEP170B, BOLA2P3, TRAV18, PEDS1, PRSS1, HLA-C,
B3GNT5, SEMA3A, CDC42BPG, STOML3, OR7E149P, KCNS1, PLA2G4F, LCE3D, ZPLD1, KPRP, SEC24C, MELTF, COPG1, KIAA1191, CLDN4, FAM167A, BSX, SOX4, PADI1, RP11-368M16.9, CUZD1, CELP, MUC1, MICALL2, RP11-1223D19.5,
STX19, ITGA3, TINAGL1, DDR1, ASPRV1, BUB1B-PAK6, UPF1, SIM2, BMF, AVPR1B, IL22RA2, CPA4, GLIS2, SLC67A2, VOPP1, ITPR3, EVPL, KHSRPP1, RP11-757F18.3, OR52J1P, BICDL2, TMC6, FOXJ1, INF2, PFKFB2,
AC006070.12, AHCYL1, GHITM, DNAJC5, PRSS23, SDC1, GDE1, KRTAP1-3, AP000322.53, CH507-396I9.3, TUFT1, ADAM8, TMEM86A, CTRB1, SCNN1A, SERPINI1, BAIAP2L1, CLIP4, RP1-20N18.10, CRACDL, OR7E62P, RASSF9, UPK3B, GPRC5B, GRIN1,
ID3, MROH6, UNC5B, TGFBRAP1, LLGL2, CYLC1, WFDC5, RP11-616M22.10, CALML5, BCL2L11, MMP15, RHBDF1, GCNT1P4, PTHLH, GPR39, CAPN5, CDKN1B, POM121L7P, KRTAP9-7, PIP4K2C, CFAP95, YKT6, RNF223, SERINC2, SH3BP4

Transcription factor: SOX2 (SRY-box transcription factor 2)
